microRNA set: Sept11
Species: Mus musculus
Database: miEAA, NPInter mature

microRNAs (3):
- mmu-miR-361-5p
- mmu-miR-667-3p
- mmu-miR-684
